Betacoronavirus England 1 E protein (gene: E)
Homo sapiens, Enrichr library Virus-Host PPI P-HIPSTer 2020

Set type: human proteins that interact, or are predicted to interact, with a virus or viral protein
Resource: http://phipster.org/

Genes (16):
- APC (APC regulator of Wnt signaling pathway)
- APP (amyloid beta precursor protein)
- ARHGEF4 (Rho guanine nucleotide exchange factor 4)
- BAG3 (BAG cochaperone 3)
- BRD1 (bromodomain containing 1)
- BRD4 (bromodomain containing 4)
- COX5A (cytochrome c oxidase subunit 5A)
- CTNNB1 (catenin beta 1)
- EP300 (EP300 lysine acetyltransferase)
- ESR1 (estrogen receptor 1)
- GRB2 (growth factor receptor bound protein 2)
- SRC (SRC proto-oncogene, non-receptor tyrosine kinase)
- STAT1 (signal transducer and activator of transcription 1)
- STAT3 (signal transducer and activator of transcription 3)
- TUBB (tubulin beta class I)
- VARS1 (valyl-tRNA synthetase 1)
